Gene set: brd7
Organism: Homo sapiens
Source: Harmonizome dataset GeneRIF Biological Term Annotations
Set type: biological term
Association: gene-biological term associations from literature-supported statements describing functions of genes
Measurement: association by literature curation
bromodomain containing 7. This gene encodes a protein which is a member of the bromodomain-containing protein family. The product of this gene has been identified as a component of one form of the SWI/SNF chromatin remodeling complex, and as a protein which interacts with p53 and is required for p53-dependent oncogene-induced senescence which prevents tumor growth. Pseudogenes have been described on chromosomes 2, 3, 6, 13 and 14. Alternative splicing results in multiple transcript variants. [provided by RefSeq, Jul 2010] (NCBI Entrez Gene Database, 29117)

Genes (17):
TRIM24 KAT5 BRCA2 MIR200C BRCA1 SP1 BRD2 PBRM1 LRRC4 HNRNPUL1 MYC LINC00312 BRD7 MIR182 TP53 PALB2 MIR381
